RNA transmembrane transporter activity
Danio rerio, Gene Ontology annotations

Enables the transfer of RNA, ribonucleic acid, from one side of a membrane to the other.

Identifier: GO:0051033
Parent terms: is a nucleic acid transmembrane transporter activity
Aspect: molecular function
Evidence codes: IBA biological aspect of ancestor

Genes annotated directly (1):
- sidt2 (SID1 transmembrane family, member 2): enables, IBA
